neuron projection (GO:0043005)
Rattus norvegicus, miEAA, GO Annotations indirect mature

microRNAs (57):
rno-miR-34a-3p, rno-miR-30e-5p, rno-miR-216a-5p, rno-miR-128-3p, rno-miR-200a-3p, rno-miR-1-3p, rno-miR-212-3p, rno-miR-9a-5p, rno-miR-181b-5p, rno-miR-497-5p, rno-let-7c-5p, rno-miR-144-3p, rno-miR-290, rno-miR-21-5p, rno-miR-29a-3p, rno-miR-23a-3p, rno-miR-30c-5p, rno-miR-24-3p, rno-miR-145-5p, rno-miR-146a-5p, rno-miR-26b-5p, rno-let-7i-5p, rno-miR-141-3p, rno-miR-298-5p, rno-miR-223-3p,
rno-miR-292-5p, rno-let-7b-5p, rno-miR-324-5p, rno-miR-132-3p, rno-miR-29b-3p, rno-miR-10b-5p, rno-miR-378a-3p, rno-miR-320-3p, rno-let-7d-5p, rno-miR-181d-3p, rno-miR-139-5p, rno-miR-26a-5p, rno-miR-378a-5p, rno-miR-195-5p, rno-miR-30a-5p, rno-miR-21-3p, rno-miR-181a-5p, rno-let-7d-3p, rno-miR-129-5p, rno-miR-23b-3p, rno-miR-185-5p, rno-miR-92a-3p, rno-let-7a-5p, rno-miR-351-5p, rno-miR-350,
rno-miR-34a-5p, rno-miR-134-5p, rno-miR-29c-3p, rno-miR-328a-3p, rno-miR-17-5p, rno-miR-138-5p, rno-miR-382-5p
